GO term: valine transport
Species: Escherichia coli K-12
Database: Gene Ontology annotations
Description: The directed movement of valine, 2-amino-3-methylbutanoic acid, into, out of or within a cell, or between cells, by means of some agent such as a transporter or pore.
Identifier: GO:0015829
Parent terms: is a branched-chain amino acid transport; is a neutral amino acid transport
Child terms with annotated genes: L-valine transmembrane transport (8)
Aspect: biological process
Evidence codes: IBA biological aspect of ancestor; IMP mutant phenotype

Genes annotated directly (3):
- livJ (branched chain amino acid/phenylalanine ABC transporter periplasmic binding protein): acts upstream of or within, IMP PMID:323236 | involved in, IBA
- brnQ (branched chain amino acid transporter BrnQ): acts upstream of or within, IMP PMID:4590465; IMP PMID:4945181 | involved in, IBA
- livK (L-leucine/L-phenylalanine ABC transporter periplasmic binding protein): involved in, IBA

Further genes annotated to more specific terms (7):
- livF (branched chain amino acid/phenylalanine ABC transporter ATP binding subunit LivF)
- livG (branched chain amino acid/phenylalanine ABC transporter ATP binding subunit LivG)
- livH (branched chain amino acid/phenylalanine ABC transporter membrane subunit LivH)
- livM (branched chain amino acid/phenylalanine ABC transporter membrane subunit LivM)
- ygaH (L-valine exporter, YgaH component)
- ygaZ (L-valine exporter, YgaZ component)
- yjeH (L-methionine/branched chain amino acid exporter)
